Set: Cerebral Infarction
Species: Homo sapiens
Database: Enrichr library DisGeNET
Set type: genes associated with a disease
Resource: https://www.disgenet.org

Genes (282):
SELP TLR4 CCL2 TGFBR2 MAP2 MIR424 ABCA1 KIDINS220 CYBB APP RAC1 REN AGER GOT1 PARP1 HIF1A CYP3A4 PWAR4 ATM NOTCH3 NFE2L2 LPL MIR491 BDNF P2RY2
CXCL8 CDK4 NRN1 DSCAM F7 SERPINE1 IL10 HBA1 LTA MSC SFTPD SLC8A1 ADAMTS13 LIMK1 ABCC8 RPL13A CALM3 NPR2 CD40 ADH1B ACE MIR210 AKT1S1 MAP3K5 NOS3
PHGDH HMOX1 SEMA3A KCNK3 HSPA4 PLAU STC1 CPB2 NDRG4 AKR1A1 TRPM7 GPNMB MAP2K7 EPHX2 IL4 GFAP HTRA2 MAP3K11 MIR130A SRR MIR320A ALDH2 SCARB1 BIRC5 CYP4F2
ALOX5AP PLAT SGK1 IL1RN POU5F1 CDC42 PTGER1 PART1 IL17C CD14 AGT NOS2 CCL5 JUND TLX2 ADM CAPN1 ANGPT1 MIR195 HGF PLSCR1 PIK3CA IL18 TP53 APRT
NPPA DCR PIK3CG SP1 JUNB PGR-AS1 YWHAZ LGALS2 TNF FOS ERCC6L HP F2 RAMP1 TNFRSF13B RAMP2 HMGB1 AQP4 RNF146 PPARG SOD1 HBEGF CCL3 SERPINB6 TBXA2R
CSF2 EBP CCNH CIRBP ITGAL IL1B BMP7 IL21 TBXAS1 DECR1 KAT5 MAPK14 AGTR1 NPAS4 PINK1 FGF2 ANGPTL1 CYP4A11 ACE2 SLC9A6 LCAT PDE4D SERPINE2 MIR29B2 APOE
PLG EMP1 TFPI NRP1 VEGFA SLC6A1 MT-CO2 C20orf181 PPIG HSPB2 CBS SERPINC1 BSG H2AX RIPK3 NAMPT HSPA12B CARTPT FOSB ADIPOQ ISYNA1 ROS1 CDKN2B-AS1 GDNF IGF1
VWF VDR KLK4 FABP1 ZBTB7C NPY ESR1 ICAM1 PRKCH F2RL3 SERPINI1 PSPN CALM2 SLC33A1 NTF3 SLC1A2 SETD2 PROZ CASP3 IL1A NFKB1 CASP6 BACE1 HSPB3 ENTPD1
CEACAM1 IL16 IL22 EDNRB IRAK1 RIPK1 PTGDR MMP9 NR3C1 LMO1 SYP MBL2 CXCL12 SIRT1 REST VIM DLG4 PTGIS MDK HSPA1B CTSG PRKG1 ZRANB3 CX3CL1 KCNJ13
APOH TNFRSF12A FGB ADGRB2 PLA2G4A GRN GRIK2 LOC102724560 PIK3CD PSEN1 G6PD DCAF7 ODC1 GOLT1B GABPA TM7SF2 FABP2 F2R PLA2G7 PIK3CB ADAM10 OLR1 HSPA1A CREB1 TAT
ANXA1 ADORA1 F5 ASCC1 MIR29B1 SLC19A1 IL6 UCP3 SEMA6A HSPB1 PAWR CRP COL11A2 DENND11 PRH2 KDR BCL2 EDIL3 EPO OR2AG1 MBP NGB MTHFR ARHGEF7 PTGS2
CALM1 NR3C2 GOLT1A JUN SHH PIK3R3 TGFB1
